Organism: Xenopus laevis
Source: Gene Ontology annotations
Aspect: cellular component
Evidence codes: IEA electronic annotation

Genes annotated directly (3):
- etfa.L: part of, IEA
- etfa.S: part of, IEA
- etfb.L: part of, IEA

GO term: electron transfer flavoprotein complex
A protein complex facilitating the electron transfer from an acyl-CoA molecule to ubiquinone via its flavin adenine dinucleotide (FAD) cofactor. Usually contains an alpha and a beta subunit and the structural cofactor adenosine monophosphate (AMP). Part of a system that oxidizes an acyl-CoA molecule and reduces ubiquinone and other acceptors in the electron transport system.
Identifier: GO:0045251
Synonyms: ETF complex
Parent terms: is a protein-containing complex; part of cytoplasm
